# Macrophage, Lacrimal gland

Organism: Mus musculus
Source: CellMarker 2.0
Tissue: Lacrimal gland
Condition: normal

Marker genes (25):
- C1qa (complement component 1, q subcomponent, alpha polypeptide): single-cell sequencing (PMID 28576768)
- C1qb (complement component 1, q subcomponent, beta polypeptide): single-cell sequencing (PMID 28576768)
- C1qc (complement component 1, q subcomponent, C chain): single-cell sequencing (PMID 28576768)
- Ccl12 (C-C motif chemokine ligand 12): single-cell sequencing (PMID 28576768)
- Cd14 (CD14 antigen): single-cell sequencing (PMID 28576768)
- Cd209f (CD209f antigen): single-cell sequencing (PMID 28576768)
- Cd68 (CD68 antigen): single-cell sequencing (PMID 28576768)
- Clec4n (C-type lectin domain family 4, member n): single-cell sequencing (PMID 28576768)
- Coro1a (coronin, actin binding protein 1A): single-cell sequencing (PMID 28576768)
- Ctss (cathepsin S): single-cell sequencing (PMID 28576768)
- Cxcl2 (C-X-C motif chemokine ligand 2): single-cell sequencing (PMID 28576768)
- F13a1 (coagulation factor XIII, A1 subunit): single-cell sequencing (PMID 28576768)
- Fcgr3 (Fc receptor, IgG, low affinity III): single-cell sequencing (PMID 28576768)
- Folr2 (folate receptor beta): single-cell sequencing (PMID 28576768)
- Gatm (glycine amidinotransferase (L-arginine:glycine amidinotransferase)): single-cell sequencing (PMID 28576768)
- Gmfg (glia maturation factor, gamma): single-cell sequencing (PMID 28576768)
- Lsp1 (lymphocyte specific 1): single-cell sequencing (PMID 28576768)
- Lyz2 (lysozyme 2): single-cell sequencing (PMID 28576768)
- Ms4a7 (membrane-spanning 4-domains, subfamily A, member 7): single-cell sequencing (PMID 28576768)
- Pf4 (platelet factor 4): single-cell sequencing (PMID 28576768)
- Pld4 (phospholipase D family member 4): single-cell sequencing (PMID 28576768)
- Rgs1 (regulator of G-protein signaling 1): single-cell sequencing (PMID 28576768)
- Srgn (serglycin): single-cell sequencing (PMID 28576768)
- Tyrobp (TYRO protein tyrosine kinase binding protein): single-cell sequencing (PMID 28576768)
- Unc93b1 (unc-93 homolog B1, TLR signaling regulator): single-cell sequencing (PMID 28576768)

Cell Ontology: CL:0000235
Papers: Defining epithelial cell dynamics and lineage relationships in the developing lacrimal gland. Development (Cambridge, England) 2017 (PMID 28576768)
